GO term: BLOC-1 complex
Species: Danio rerio
Database: Gene Ontology annotations
Description: A protein complex required for the biogenesis of specialized organelles of the endosomal-lysosomal system, such as melanosomes and platelet dense granules. Many of the protein subunits are conserved between mouse and human; the mouse complex contains the Pallidin, Muted, Cappuccino, Dysbindin, Snapin, BLOS1, BLOS2, AND BLOS3 proteins.
Identifier: GO:0031083
Parent terms: is a BLOC complex
Aspect: cellular component
Evidence codes: IBA biological aspect of ancestor; IEA electronic annotation; ISS sequence or structural similarity

Genes annotated directly (4):
- bloc1s2 (biogenesis of lysosomal organelles complex 1 subunit 2): part of, IBA
- bloc1s6 (biogenesis of lysosomal organelles complex 1 subunit 6): part of, IBA
- snapin (SNAP associated protein): part of, IEA; IBA
- dtnbp1a (dystrobrevin binding protein 1a): part of, ISS; IBA

Genes annotated directly: colocalizes with, ISS (5):
- snap25b (synaptosome associated protein 25b)
- snap47 (synaptosome associated protein 47)
- kxd1 (KxDL motif containing 1)
- snap25a (synaptosome associated protein 25a)
- pi4k2a (phosphatidylinositol 4-kinase type 2 alpha)
